microRNA set: COL6A3
Species: Homo sapiens
Database: miEAA, NPInter mature

microRNAs (115):
hsa-miR-1-3p, hsa-miR-10a-3p, hsa-miR-1183, hsa-miR-1203, hsa-miR-1226-3p, hsa-miR-1237-3p, hsa-miR-124-3p, hsa-miR-1248, hsa-miR-1256, hsa-miR-1265, hsa-miR-1290, hsa-miR-130a-3p, hsa-miR-130b-3p, hsa-miR-133a-3p, hsa-miR-133b, hsa-miR-141-3p, hsa-miR-146a-3p, hsa-miR-146b-3p, hsa-miR-148a-3p, hsa-miR-148b-3p, hsa-miR-152-3p, hsa-miR-154-3p, hsa-miR-181a-3p, hsa-miR-181b-5p, hsa-miR-181c-3p,
hsa-miR-181d-5p, hsa-miR-1911-3p, hsa-miR-202-3p, hsa-miR-203a-3p, hsa-miR-206, hsa-miR-20a-3p, hsa-miR-21-3p, hsa-miR-2117, hsa-miR-214-3p, hsa-miR-216a-3p, hsa-miR-219a-1-3p, hsa-miR-26b-3p, hsa-miR-28-3p, hsa-miR-29a-3p, hsa-miR-29b-2-5p, hsa-miR-29c-3p, hsa-miR-301a-3p, hsa-miR-301b-3p, hsa-miR-302b-3p, hsa-miR-302d-3p, hsa-miR-3116, hsa-miR-3125, hsa-miR-3148, hsa-miR-3153, hsa-miR-3154,
hsa-miR-32-3p, hsa-miR-320a-3p, hsa-miR-320b, hsa-miR-320c, hsa-miR-320d, hsa-miR-330-3p, hsa-miR-33a-3p, hsa-miR-33b-3p, hsa-miR-345-5p, hsa-miR-365a-3p, hsa-miR-376c-3p, hsa-miR-379-3p, hsa-miR-4254, hsa-miR-4257, hsa-miR-4262, hsa-miR-4295, hsa-miR-4305, hsa-miR-454-3p, hsa-miR-506-3p, hsa-miR-508-3p, hsa-miR-513c-5p, hsa-miR-514b-3p, hsa-miR-516a-3p, hsa-miR-516b-3p, hsa-miR-517-5p,
hsa-miR-518d-3p, hsa-miR-518e-3p, hsa-miR-518f-3p, hsa-miR-519a-3p, hsa-miR-519b-3p, hsa-miR-519c-3p, hsa-miR-520a-3p, hsa-miR-520c-3p, hsa-miR-522-3p, hsa-miR-523-3p, hsa-miR-525-3p, hsa-miR-526a-5p, hsa-miR-541-3p, hsa-miR-543, hsa-miR-548l, hsa-miR-548n, hsa-miR-548p, hsa-miR-548t-5p, hsa-miR-549a-3p, hsa-miR-551b-3p, hsa-miR-556-3p, hsa-miR-562, hsa-miR-571, hsa-miR-574-3p, hsa-miR-575,
hsa-miR-586, hsa-miR-588, hsa-miR-589-3p, hsa-miR-613, hsa-miR-617, hsa-miR-634, hsa-miR-744-3p, hsa-miR-759, hsa-miR-761, hsa-miR-767-3p, hsa-miR-770-5p, hsa-miR-802, hsa-miR-877-3p, hsa-miR-891b, hsa-miR-942-5p
